GO term: 2'-deoxyadenosine deaminase activity
Species: Canis lupus familiaris
Database: Gene Ontology annotations
Description: Catalysis of the reaction: 2'-deoxyadenosine + H+ + H2O = 2'-deoxyinosine + NH4+.
Identifier: GO:0046936
Synonyms: deoxyadenosine deaminase reaction
Parent terms: is a hydrolase activity, acting on carbon-nitrogen (but not peptide) bonds, in cyclic amidines; is a deaminase activity
Aspect: molecular function
Evidence codes: IEA electronic annotation

Genes annotated directly (1):
- ADA (adenosine deaminase): enables, IEA
